Set: Batten Disease
Species: Homo sapiens
Database: Enrichr library Rare Diseases AutoRIF ARCHS4 Predictions
Set type: genes associated with a disease
Resource: https://amp.pharm.mssm.edu/geneshot/

Genes (200):
GPX1, RAPGEF1, EHD1, ANXA11, C1QC, RELB, PLD3, CEBPB, RXRA, NPL, CHMP4B, MAPKAPK2, SIGLEC1, IRF5, FTH1, ARHGAP31, SPHK1, SQOR, RAB35, AP1B1, AP5Z1, GM2A, FOLR2, CMKLR1, SPI1,
EFHD2, TBC1D2, RAB7B, ACP5, SLC15A3, SLCO2B1, ADA2, DPP7, GPR84, CYBB, SIRPA, SLC37A2, CREG1, C3AR1, LILRB5, HCK, CAPG, TCIRG1, TMEM127, VSIG4, ARSA, MS4A7, SLC36A1, CTSH, SLC49A3,
GRINA, MAP3K11, AMPD3, TMBIM1, MMP19, PLEKHM2, ACP2, AMDHD2, LILRB4, FTL, RNH1, ITGAM, NR1H3, VASP, TOM1, GAK, MOB3C, CD84, TPCN1, RASSF4, SLAMF8, BCL3, SIGLEC9, CLCN7, CTSZ,
IL10RA, UNC93B1, FAM20C, STAB1, TYROBP, GRAMD4, LAMP1, ABCD1, RAB5C, CTSA, CD163, CTSD, METRNL, GAA, EHBP1L1, NCKAP1L, PILRA, CSF1R, LGMN, FERMT3, TLR2, NUCB1, HEXB, ARAP1, KCNQ1,
SLC66A2, MVP, TNFRSF1B, PLA2G7, NINJ1, TREM2, OGFR, RNASE1, MMP9, STXBP2, PFKFB3, CYBA, PIK3AP1, TNFRSF14, SBNO2, GNAI2, OSCAR, STK40, MYO9B, RIN3, RAB20, ABHD12, TGFB1, ADAP2, AP5B1,
FCGRT, HLA-A, THEMIS2, ARHGEF2, SLC8B1, LILRB2, ITGAX, USF2, PLAUR, IFI30, PI4K2A, MAN2B1, HMOX1, PNPLA6, LAPTM5, FCER1G, CXCL16, TNIP1, C5AR1, CYTH4, CTSS, SLC43A2, TYMP, RPS6KA1, ATP6V1B2,
CTSB, ZNF710, APOBR, LHFPL2, TICAM1, LGALS9, NCF2, ABR, WDR81, CHST11, KIAA0930, HK3, ENG, FUCA1, CYP27A1, CTSL, ASAH1, CCR5, SDF4, IFNGR2, ICAM1, EMILIN2, PPM1M, TRPM2, FURIN,
ARRB2, CD4, PLEKHO2, C1QA, PRKCD, KCNAB2, FPR3, TPP1, PACSIN2, NPC2, PSAP, GRN, CD14, ARHGEF11, MGAT1, PKD2L1, PLEKHO1, ARL8A, CCR1, TBXAS1, PIK3R5, TNFSF13, SRC, CD68, GNS
